Set: LB771-HNC
Species: Homo sapiens
Database: Harmonizome dataset COSMIC Cell Line Gene Mutation Profiles
Set type: cell line
Association: gene-cell line associations by mutation of gene in cell line
Measurement: gene mutation by data aggregation

Genes (214):
NNT, KLK4, FLG, DAAM1, NFATC2, PIEZO1, NES, VWA8, EYA1, ARFGEF1, CUX2, RIC8B, CRACD, DERL2, TP53, KREMEN2, BLTP1, WDR44, ADAMTS8, DLX5, GRAMD1C, ZNF429, LYPD5, C2CD4B, GLB1L,
COBL, PALM2AKAP2, KDM3B, CAPRIN1, PEPD, TBCK, SLC16A14, DNAH9, SV2A, PSG11, ZSCAN4, SLCO1B1, RFC1, ZNF646, MYOF, SPSB3, MYO1B, RELN, TYW2, ACTA1, CR2, ZNRF4, PIGN, SSB, ZNF827,
MUC4, TXLNB, C7, APC, IL18R1, B4GALNT2, MPHOSPH9, CELSR1, PDS5B, ADAM19, CAPN6, TECTA, GON4L, NLRP3, METTL14, SPTLC1, OR2Y1, RECQL4, EMC1, FOCAD, DNAH3, RRBP1, LNX2, CDKN2A, KIAA1586,
ZNF280D, ZNF254, TAPBPL, KMT2D, MBD1, DDX1, ZAP70, HAS1, DIP2B, CCNI, PCID2, LAMB1, PKHD1L1, PLA1A, PCDH7, FNDC1, CLIP3, NR5A1, OTUD6B, FSIP2, RAPGEF2, DPY19L4, FMN1, ANKRD36, NCK1,
OSBPL3, ZNF180, NFE2L2, RPL36A, CASP8, ZNF408, SNX25, UNC79, B4GALT3, ZNF574, PML, FSHB, GDAP1L1, COL5A1, TUT7, MYT1L, STAT5B, NFE2L3, TMTC2, CEP85L, TTN, GATAD2A, DOT1L, SPEN, DNAH7,
BCL9, LRRC25, P2RY13, KLHDC3, CHIA, CACNA1S, PAQR5, PCNX1, BTBD16, KIF5B, TAOK1, LHX3, SHROOM2, NEURL1, NCOR1, TNS1, LPP, NBEAL1, XIRP2, SPG11, GRM3, GARIN5A, ZNF136, SLC2A6, ITPR2,
SIPA1L3, PHETA1, ZNF99, COX4I2, FZD10, CARD6, OPA3, EID2B, MRAS, RIPK4, OVOL2, SCYL1, DCTN5, SEPTIN14, KLHL1, VASP, BEX5, NCOA4, PFAS, SLC37A3, STC1, MRPS9, OR2T34, KRT6A, HNRNPK,
TAS2R1, PRAMEF2, KRT16, ELMO1, GPR108, RYR2, TRIOBP, MERTK, CDKAL1, YIPF4, KBTBD8, RUFY2, ZMIZ1, HOXD12, NADSYN1, CYP2C18, OR4P4, COL27A1, EP300, ATP13A1, ZNF492, LTF, TRIM42, TACR3, VPS39,
ADAM21, SLITRK1, APBB3, LRRC31, RAB38, HLA-E, GANC, ARL16, CDH23, TMC2, TSC2, EDA2R, IMPG2, WNK2
